Drug targets in DrugBank (Homo sapiens), target genes, then the drug

HDAC1: Resminostat
HDAC1: Scriptaid
HDAC1: Tacedinaline
HDAC1: Tucidinostat
HDAC2, HDAC4, HDAC6, HDAC10, HDAC1, HDAC8: 9,9,9-TRIFLUORO-8-OXO-N-PHENYLNONANAMIDE
HDAC2, ADORA3, ADORA1, PDE3A: Aminophylline
HDAC2, HMGCR: Fluvastatin
HDAC2, HMGCR, ITGAL: Lovastatin
HDAC2, HDAC4, HDAC6, HDAC7, HDAC5, HDAC3, HDAC1, HDAC8, HDAC9: Martinostat
HDAC2, HDAC3, HDAC1: Mocetinostat
HDAC2, PDE4A, ADORA2A, ADORA1, PDE3A: Oxtriphylline
HDAC2, HDAC6, HDAC3, HDAC1: Pracinostat
HDAC2, HMGCR: Pravastatin
HDAC2, ABCC1, HDAC4, HDAC6, HDAC1: Romidepsin
HDAC2, HMGCR, ITGAL: Simvastatin
HDAC2, HDAC6, HDAC3, HDAC1, HDAC8: Vorinostat
HDAC4: 2,2,2-TRIFLUORO-1-{5-[(3-PHENYL-5,6-DIHYDROIMIDAZO[1,2-A]PYRAZIN-7(8H)-YL)CARBONYL]THIOPHEN-2-YL}ETHANE-1,1-DIOL
HDAC4: N-hydroxy-5-[(3-phenyl-5,6-dihydroimidazo[1,2-a]pyrazin-7(8H)-yl)carbonyl]thiophene-2-carboxamide
HDAC6, HDAC10, PTGS2, PTGS1: Bufexamac
HDAC6: Citarinostat
HDAC8: (2E)-N-hydroxy-3-[1-methyl-4-(phenylacetyl)-1H-pyrrol-2-yl]prop-2-enamide
HDAC8: 4-(dimethylamino)-N-[7-(hydroxyamino)-7-oxoheptyl]benzamide
HDAC8: 5-(4-METHYL-BENZOYLAMINO)-BIPHENYL-3,4'-DICARBOXYLIC ACID 3-DIMETHYLAMIDE-4'-HYDROXYAMIDE
HDAC8: N-Hydroxy-4-(Methyl{[5-(2-Pyridinyl)-2-Thienyl]Sulfonyl}Amino)Benzamide
HDC, AVPR2: Lixivaptan
HEXB, KCNMB2: (2R,3R,4S,5R)-2-acetamido-3,4-dihydroxy-5-hydroxymethyl-piperidine
HEXB: 2-Acetamido-2-Deoxy-D-Glucono-1,5-Lactone
HEXB: N-Acetyl-glucosamine thiazoline
HIF1A, EGLN1: FG-2216
HIF1A: PX-478
HIF1AN, DDX6, B3GAT1, TREM1, ATP6V1C1: D-tartaric acid
HIF1AN: N-(carboxycarbonyl)-D-phenylalanine
HINT1: 5'-O-(N-Ethyl-Sulfamoyl)Adenosine
HINT1: Adenosine-5'-ditungstate
HINT1, ATIC, GUK1, DLG4, GMPR, TGM3, PDE5A: Guanosine-5'-Monophosphate
HLA-A, ERBB2: Nelipepimut-S
HLA-B, HLA-A, HLA-DRA: Coccidioides immitis spherule
HLA-DRA: 1D09C3
HMGCL: 3-hydroxyglutaric acid
HMGCR: (S)-Hmg-Coa
